CAMK1 (calcium/calmodulin dependent protein kinase I)
Homo sapiens, KEA3, STRING.bind library

Content: physical partners from STRING

Interacting proteins (11):
- MARK2 (microtubule affinity regulating kinase 2)
- FBXL12 (F-box and leucine rich repeat protein 12)
- CALML3 (calmodulin like 3)
- CALM1 (calmodulin 1)
- CALM3 (calmodulin 3)
- CALML4 (calmodulin like 4)
- CDK14 (cyclin dependent kinase 14)
- CALML6 (calmodulin like 6)
- CALM2 (calmodulin 2)
- FBXL2 (F-box and leucine rich repeat protein 2)
- CALML5 (calmodulin like 5)
